GO term: cobalamin transport complex
Species: Escherichia coli K-12
Database: Gene Ontology annotations
Description: Protein complex facilitating ATP-dependent cobalamin (vitamin B12) transport through inner cell membrane (periplasm to cytoplasm) in Gram-negative bacteria. In E. coli the system is composed of a periplasmic cobalamin-binding protein (BtuF), an integral membrane homodimer, BtuC, and a cytoplasmic ATP-binding homodimer BtuD.
Identifier: GO:1990191
Synonyms: BtuCDF complex; cobalamin-transporting BtuCDF complex; vitamin B12 transport complex; vitamin B12-transporting BtuCDF complex
Parent terms: is a ATP-binding cassette (ABC) transporter complex
Aspect: cellular component
Evidence codes: IBA biological aspect of ancestor; IPI physical interaction

Genes annotated directly (3):
- btuC (vitamin B12 ABC transporter membrane subunit): part of, IPI PMID:23000901
- btuD (vitamin B12 ABC transporter ATP binding subunit): part of, IPI PMID:23000901
- btuF (vitamin B12 ABC transporter periplasmic binding protein): part of, IPI PMID:23000901; IBA
